# vestibulocochlear nerve formation

Organism: Homo sapiens
Source: Gene Ontology annotations
Aspect: biological process
Evidence codes: IEA electronic annotation; IGI genetic interaction; ISS sequence or structural similarity

The process that gives rise to the vestibulocochlear nerve. This process pertains to the initial formation of a structure from unspecified parts. This sensory nerve innervates the membranous labyrinth of the inner ear. The vestibular branch innervates the vestibular apparatus that senses head position changes relative to gravity. The auditory branch innervates the cochlear duct, which is connected to the three bony ossicles which transduce sound waves into fluid movement in the cochlea.

Genes annotated directly (5):
- ATP8B1 (ATPase phospholipid transporting 8B1): involved in, IEA
- DCANP1 (dendritic cell associated nuclear protein 1): involved in, IGI with TIFAB, NEUROG1 PMID:23419067
- NEUROG1 (neurogenin 1): involved in, IGI with TIFAB, DCANP1 PMID:23419067
- PAX2 (paired box 2): involved in, ISS
- TIFAB (TIFA inhibitor): involved in, IGI with DCANP1, NEUROG1 PMID:23419067

Identifier: GO:0021650
Parent terms: is a cranial nerve formation; part of vestibulocochlear nerve morphogenesis
